hypotrichosis-lymphedema-telangiectasia-renal defect syndrome
Danio rerio, Alliance of Genome Resources disease annotations

A syndrome characterized by onset in childhood of progressive hypotrichosis, lymphedema, telangiectasia, and renal defects that has material basis in heterozygous mutation in the SOX18 gene on chromosome 20q13.33.

Identifier: DOID:0111360
Synonyms: cutaneous telangiectasia, sparse hair and membranoproliferative glomerulonephritis; glomerulonephritis, sparse hair, telangiectases; glomerulonephritis with sparse hair and telangiectases; HLT-renal defect syndrome; HLTRS; hypotrichosis-lymphedema-telangiectasia-membranoproliferative glomerulonephritis syndrome
Parent terms: is a autosomal dominant disease; is a hypotrichosis-lymphedema-telangiectasia syndrome; is a syndrome; is a membranoproliferative glomerulonephritis; is a alopecia
Evidence codes: IEA electronic annotation

Associated genes (1):
- sox18 (SRY-box transcription factor 18): implicated via orthology, IEA based on SOX18 (Hsa)
